Organism: Mus musculus
Source: miEAA, GO Annotations indirect mature

microRNAs (5):
mmu-miR-466d-5p, mmu-miR-466i-5p, mmu-miR-466k, mmu-miR-466l-5p, mmu-miR-653-5p

microRNA set: Sertoli cell fate commitment (GO:0060010)
